Set: Abnormal Limb Morphology MP:0002109
Species: Mus musculus
Database: Enrichr library MGI Mammalian Phenotype Level 4 2024
Set type: genes associated with a phenotype
Resource: http://www.informatics.jax.org/

Genes (106):
- Med1 (mediator complex subunit 1)
- Wnt7a (WNT family member 7A)
- Rela (Rela proto-oncogene, NFKB subunit)
- Axin2 (axin 2)
- Tnf (tumor necrosis factor)
- Zbtb16 (zinc finger and BTB domain containing 16)
- Inpp5e (inositol polyphosphate-5-phosphatase E)
- Col11a1 (collagen, type XI, alpha 1)
- Pygo2 (pygopus 2)
- Fgfr1 (fibroblast growth factor receptor 1)
- Trp53 (transformation related protein 53)
- Ift172 (intraflagellar transport 172)
- Nog (noggin)
- Frem2 (Fras1 related extracellular matrix protein 2)
- Chuk (conserved helix-loop-helix ubiquitous kinase)
- Grhl2 (grainyhead like transcription factor 2)
- Crebbp (CREB binding protein)
- B9d1 (B9 protein domain 1)
- Reck (reversion-inducing-cysteine-rich protein with kazal motifs)
- Smpd3 (sphingomyelin phosphodiesterase 3, neutral)
- Tbx3 (T-box 3)
- Fkbp8 (FK506 binding protein 8)
- Rab34 (RAB34, member RAS oncogene family)
- Sc5d (sterol-C5-desaturase)
- Cbs (cystathionine beta-synthase)
- Grip1 (glutamate receptor interacting protein 1)
- Cacnb1 (calcium channel, voltage-dependent, beta 1 subunit)
- Acp5 (acid phosphatase 5, tartrate resistant)
- Fgf18 (fibroblast growth factor 18)
- Ifitm5 (interferon induced transmembrane protein 5)
- Porcn (porcupine O-acyltransferase)
- Eif3c (eukaryotic translation initiation factor 3, subunit C)
- Nabp2 (nucleic acid binding protein 2)
- Shh (sonic hedgehog signaling molecule)
- Clspn (claspin)
- Lgi4 (leucine-rich repeat LGI family, member 4)
- Slc25a1 (solute carrier family 25 (mitochondrial carrier, citrate transporter), member 1)
- Fuz (fuzzy planar cell polarity protein)
- Frs2 (fibroblast growth factor receptor substrate 2)
- Lrp6 (low density lipoprotein receptor-related protein 6)
- Rdh10 (retinol dehydrogenase 10 (all-trans))
- Fgfr1op2 (FGFR1 oncogene partner 2)
- Fmn1 (formin 1)
- Tgfb2 (transforming growth factor, beta 2)
- Idua (iduronidase, alpha-L)
- Cxcr4 (C-X-C motif chemokine receptor 4)
- Fras1 (Fraser extracellular matrix complex subunit 1)
- Pbx1 (pre B cell leukemia homeobox 1)
- Alx4 (aristaless-like homeobox 4)
- Meox2 (mesenchyme homeobox 2)
- Sp7 (Sp7 transcription factor 7)
- Kif1b (kinesin family member 1B)
- Grem1 (gremlin 1, DAN family BMP antagonist)
- Elavl1 (ELAV like RNA binding protein 1)
- En1 (engrailed 1)
- Snx3 (sorting nexin 3)
- Lama5 (laminin, alpha 5)
- Col2a1 (collagen, type II, alpha 1)
- Svep1 (sushi, von Willebrand factor type A, EGF and pentraxin domain containing 1)
- Acan (aggrecan)
- Slmap (sarcolemma associated protein)
- Spry4 (sprouty RTK signaling antagonist 4)
- Tent5a (terminal nucleotidyltransferase 5A)
- Disp1 (dispatched RND transporter family member 1)
- Nos3 (nitric oxide synthase 3, endothelial cell)
- Adamts6 (ADAM metallopeptidase with thrombospondin type 1 motif 6)
- Cyp26b1 (cytochrome P450, family 26, subfamily b, polypeptide 1)
- Gdf5 (growth differentiation factor 5)
- Xylt1 (xylosyltransferase 1)
- Slc26a2 (solute carrier family 26 (sulfate transporter), member 2)
- Twist1 (twist basic helix-loop-helix transcription factor 1)
- Lnpk (lunapark, ER junction formation factor)
- Dpf2 (double PHD fingers 2)
- Csf1r (colony stimulating factor 1 receptor)
- Pax3 (paired box 3)
- Col1a1 (collagen, type I, alpha 1)
- Pkdcc (protein kinase domain containing, cytoplasmic)
- Wnt5a (WNT family member 5A)
- Isyna1 (myo-inositol 1-phosphate synthase A1)
- Ext1 (exostosin glycosyltransferase 1)
- Nsdhl (NAD(P) dependent steroid dehydrogenase-like)
- Lrp5 (low density lipoprotein receptor-related protein 5)
- Rspo2 (R-spondin 2)
- Pth1r (parathyroid hormone 1 receptor)
- Ift27 (intraflagellar transport 27)
- Gli3 (GLI-Kruppel family member GLI3)
- Thrb (thyroid hormone receptor beta)
- Esrp1 (epithelial splicing regulatory protein 1)
- Src (src proto-oncogene, non-receptor tyrosine kinase)
- Psen1 (presenilin 1)
- S1pr1 (sphingosine-1-phosphate receptor 1)
- Cyp51 (cytochrome P450, family 51)
- TP63
- Itgb1 (integrin beta 1 (fibronectin receptor beta))
- Pcsk5 (proprotein convertase subtilisin/kexin type 5)
- Carm1 (coactivator-associated arginine methyltransferase 1)
- Sufu (SUFU negative regulator of hedgehog signaling)
- Tmem132a (transmembrane protein 132A)
- Ror2 (receptor tyrosine kinase-like orphan receptor 2)
- Mymx (myomixer, myoblast fusion factor)
- Ank (progressive ankylosis)
- Pcgf3 (polycomb group ring finger 3)
- Papss2 (3'-phosphoadenosine 5'-phosphosulfate synthase 2)
- Ryr1 (ryanodine receptor 1, skeletal muscle)
- Slc35d1 (solute carrier family 35 (UDP-glucuronic acid/UDP-N-acetylgalactosamine dual transporter), member D1)
- Hoxa13 (homeobox A13)
